# hemochromatosis type 4

Organism: Mus musculus
Source: Rat Genome Database disease ontology annotations
Evidence codes: IAGP association of genotype and phenotype; ISO sequence orthology

A hemochromatosis that has material basis in heterozygous mutation in the SLC40A1 gene on chromosome 2q32.

Genes annotated directly (1):
- Slc40a1 (solute carrier family 40 (iron-regulated transporter), member 1): IAGP from MouseDO; ISO from CTD; ISO from OMIM; 1 more

Identifier: DOID:0111028
Synonyms: autosomal dominant hereditary hemochromatosis; ferroportin disease; hemochromatosis, autosomal dominant; hemochromatosis due to defect in ferroportin; HFE4
Parent terms: is a hemochromatosis
